Organism: Danio rerio
Source: Alliance of Genome Resources disease annotations
Evidence codes: IEA electronic annotation

Associated genes (2):
- b3glcta (beta 3-glucosyltransferase a): implicated via orthology, IEA based on B3GLCT (Hsa), B3glct (Mmu)
- b3glctb (beta 3-glucosyltransferase b): implicated via orthology, IEA based on B3GLCT (Hsa), B3glct (Mmu)

Disease: Peters plus syndrome
A syndrome that is characterized by anterior chamber eye anomalies, short limbs with broad distal extremities, characteristic facial features, cleft lip/palate, and variable developmental delay/intellectual disability.
Identifier: DOID:0080201
Synonyms: Krause-Kivlin syndrome; Krause-Van Schooneveld-Kivlin syndrome; Peters anomaly-short limb dwarfism syndrome; Peters anomaly with short limb dwarfism
Parent terms: is a Peters anomaly; is a syndrome; is a Growth Disorders; is a Congenital Limb Deformities; is a cleft lip
